Organism: Homo sapiens
Source: Comparative Toxicogenomics Database

Marker or mechanism genes (4):
- RFC1 (replication factor C subunit 1): PMID 30926972
- RPL27A (ribosomal protein L27a): PMID 21674502
- SCN8A (sodium voltage-gated channel alpha subunit 8): PMID 16236810
- SNX14 (sorting nexin 14): PMID 25848753

Disease: Cerebellar Ataxia
Identifier: MESH:D002524
